Organism: Gallus gallus
Source: Gene Ontology annotations
Aspect: biological process
Evidence codes: IEA electronic annotation

Genes annotated directly: involved in, IEA (7):
ACTR8, INO80, ACTL6A, INO80C, YY2, INO80D, NFRKB

GO term: positive regulation of telomere maintenance in response to DNA damage
Any process that activates or increases the frequency, rate or extent of telomere maintenance in response to DNA damage.
Identifier: GO:1904507
Synonyms: positive regulation of DNA damage response, telomere maintenance; up regulation of DNA damage response, telomere maintenance; up regulation of telomere maintenance in response to DNA damage; up-regulation of DNA damage response, telomere maintenance; up-regulation of telomere maintenance in response to DNA damage; upregulation of DNA damage response, telomere maintenance
Parent terms: is a positive regulation of telomere maintenance; is a positive regulation of response to stimulus; is a regulation of telomere maintenance in response to DNA damage
Regulates: positively regulates telomere maintenance in response to DNA damage
